Organism: Homo sapiens
Source: ChEA3 tissue library, retina
Content: genes co-expressed with the factor in samples of this tissue

Co-expressed genes (300):
GTF3A TMEM150A ALG3 RTKN AGTRAP TMEM179B YIF1A GSTP1 EPHX1 UAP1L1 DAD1 GNPDA1 SERF2 SSNA1 SLC4A2 RGS14 DOLK SPNS1 SLC61A1 WDR81 ABHD4 SLC35E4 PSKH1 RPL29 ATP13A1
ATOX1 TMEM115 HS1BP3 IPO4 PTDSS2 ACY1 CYB561D2 SCAMP2 ATP5MF-PTCD1 DCPS SFXN4 CCDC71 IL17RC ARAF TMEM214 RAMP1 NADK MON1A TMEM109 B4GALT3 UBAC2 PTRHD1 RAPSN SPATA20 NUDT14
SND1 DGLUCY NCKAP5L RPS28 SCAMP3 B3GALT6 MUL1 CCDC74A ABHD14B PGAP6 PIK3R2 B9D1 TM9SF1 ESPNL MMS19 ARAP1 PI4K2A VPS18 MGST2 PAK4 TSC22D4 SMPD2 CTDSP1 CD276 SLC33A2
SRM SIGMAR1 FAM234A HYAL3 TBC1D13 CERS2 MAPKAPK3 MRPS2 SYNGR2 GNG5 ISOC2 CUTA EIF3FP3 GBA1 CNPY2 TGFB1 PHPT1 SCAMP4 RPP25L TMEM185B TPI1P2 ADCK1 AKT1S1 TMEM51 CYB5R3
TREX1 BAIAP2 TMUB1 ZFPL1 DPAGT1 NFIX TNFRSF14 ERF NSMF ABCD1 GSTT2B ATP6V0E1 GSTK1 STT3B PGLS SLC38A12 TMEM64 TOM1 SSU72 BET1L HIGD2A SEC61B TMEM120A NUDT22 STYXL1
LARGE2 INTS5 SMIM1 AC005682.6 TMEM52 ST3GAL4 HPS1 ZDHHC1 CSTB TMEM205 PSMB5 RP13-512J5.1 G6PC3 SNX25P1 DHRSX C17orf107 GPAA1 ACOX2 DPM2 GPR143 SHISA5 RPL32P29 SF3B5 ALG12 TRAPPC3
EIF4EBP3 NLRX1 ZNF408 RTP4 TMCO4 AKR7A3 UNC13D CD63 TMEM35B ZC3H3 VPS37B HLA-H CA4 SLC9A1 LRRC41 BMF GPR78 MCCC2 LRRC20 GAMT INF2 MRPS18A PTH TEX264 EEFSEC
SNX17 CTSD NAGLU GLMP RITA1 RPLP1 NCOR2 HACL2 PTGER1 NHERF1 SMIM5 PRMT6 ECHDC3 CPZ SUMF2 ALDH4A1 TPRN AKR7A2 MPDU1 ABCB9 WDR24 RP11-641C17.2 HSD17B14 RILP SUFU
TMEM184B PLXNB3 SCARB1 GNG11 ADRA2C SSR2 FAM53A ITPKB PTPN23 TMEM129 KCNQ4 MYG1 DPP7 SEMA4A TRIM47 SIL1 FIS1 PPIB KLHDC8B PGAM2 GDF1 AMPD2 PSEN2 SLC5A6 JAGN1
NME4 OST4 FUOM KLHL21 LDHAL6EP VASN GRHPR CERS1 COPE NOA1 BTC RPS6KB2 CDHR5 C1QTNF12 GSX2 CHCHD6 OCA2 KATNA1 HYAL2 MAN2B1 XKR8 ZBTB47 MOCS1 ENTPD8 SHB
FNTB TCEA1P3 SLC16A8 NINJ1 TMEM147 ABCC1 PCOLCE2 FBXW9 HACD1 ATRAID TRAF7 NUCB1 CHID1 CNIH1 DUSP7 MRPL37 TP53I3 KLK11 AKT2 APH1A IL17RE ELOVL1 COMT ARSL BAK1
LCN12 FBXO6 ALDH3B1 NPAS1 RFTN1 THAP4 TMEM141 C14orf93 DHCR7 CYB5R2 SAP30BP TMEM256 DNAJC4 SSH3 SLC35C1 TMEM125 ZNF511-PRAP1 RPRM RNF123 TYR STIM1 GPX1 UPK3A DLK2 LYPLA2

Transcription factor: MAX (MYC associated transcriptional regulator X)
